Organism: Homo sapiens
Source: Probes & Drugs

Targets (4):
- OPRD1 (opioid receptor delta 1): cellular pActivity 6.04
- OPRM1 (opioid receptor mu 1): cellular pActivity 6.36
- OPRK1 (opioid receptor kappa 1): biochemical pActivity 6.6; cellular pActivity 6.59
- OPRL1 (opioid related nociceptin receptor 1): cellular pActivity 8.65

Compound: PD091265
